# 20460173-ImmPortAntimicrobials

Organism: Homo sapiens
Source: Harmonizome dataset GeneSigDB Published Gene Signatures
Set type: PubMedID
Association: gene-PubMedID associations by PubMedID of publication reporting gene signature
Measurement: association by data aggregation

Genes (478):
S100A7P3 PGLYRP3 MBL2 CXCL13 TLR1 DEFA5 S100A9 ISG15 TNFRSF10B VEGFA A2M LEP DEFB4B BPIFB3 RBP2 RNASE7 IL4 DEFB106A CXCL9 DEFB113 CSK STAT1 PLSCR1 XCL2 APOBEC3A
HTR1A S100A16 IL2 FABP5 HAMP CCR3 STAT3 BPIFA2 LCN12 DEFB103B DEFB127 S100P PGLYRP4 PTGDS IFNL2 ARRB1 S100B STAB2 S100A3 WFDC2 HFE DEFB136 BPIFC R3HDML CCL28
TAFA3 CXCL14 CCL19 RBP1 TFR2 PF4V1 DEFA4 S100A7A IL1A CD40LG UMODL1 B2M MX2 COLEC12 AEN ELN CCL4 TPT1 DEFB116 LANCL1 FABP6 ZC3HAV1L CYBB DEFA1B ORM2
HDAC1 TCF7L2 IFNAR1 ACTG1 PTGDR IFNLR1 PCSK2 TRIM27 ADAR ISG20L2 IFNB1 TMPRSS6 CCL17 PIK3CG CRP CXCL5 NEO1 ELANE NOS1 ILK PRDX2 PLTP TGFB1 BPIFA1 IRF9
PTK2B IL7R S100A1 DEFB112 PCSK1 CDH1 TLR2 HLA-B LTB4R DEFB121 GFAP LPA PI15 GRK2 PLA2G2A HTN3 IL17A CRABP1 S100A12 NOX1 LCN6 DEFB114 PRTN3 CXCR1 IRF1
S100A6 OAS1 CCL24 DEFB126 SFTPA2 CCR5 IREB2 ROBO3 BPIFB2 CCR7 PF4 LCN2 S100A13 PDCD1 NFKBIZ ACKR2 TXK CD8A DEFB132 IKBKE IL27 APOBEC3G MUC4 IL1B APOD
DEFB108B TLR8 UNC93B1 LTF ELAVL1 CCL4L2 NOX5 RIGI S100A7 CCL18 SLC11A1 SLC22A17 AHNAK DHX58 PLAAT4 SPAG11B CCL11 TMSB4Y DEFB110 OLR1 SEMG1 IFNL1 TFRC TMSB4X CAMP
TNFSF11 SOCS3 HGF IRF3 JAK2 IFNG RSAD2 IL22 KLRK1 SLC29A3 CCL22 LCN15 DEFB130A CCR4 CYLD ARG2 IFNGR1 IFIH1 LYZ ABCC4 RBP5 OBP2B IFNA1 MASP2 KCNH2
DEFB128 DEFB119 S100A10 VCAM1 CETP EPPIN TMSB15A CCL7 CXCL2 CXCR6 PDGFRA TNFAIP3 DEFA3 AGER S100A8 PML IL10 FABP7 LEAP2 MX1 BECN1 JUN CCL14 CCL5 PPP4C
BPHL HMGB1 WFIKKN1 DLL4 DCD CCL3 TPM2 S100A14 DEFB134 DEFB105A LBP MSR1 LTA DEFB123 DEFB135 NEDD4 WNT5A DUOX1 MARCO GRN CXCL1 NDRG1 CXCL10 HCK DEFB129
FABP12 S100G RELA PTGS2 DAXX TYK2 IL15 ITGAV CCR1 F2R FABP4 NFKB1 SERPINA3 SEPTIN7 GBP2 ACO1 LRP1 MAP2K1 BIRC5 CTSL CCL21 TLR3 LCNL1 PRDX1 DCK
BPIFB6 TINAGL1 CXCL3 COG8 NOX3 CD4 APOBEC3C LMBR1 BPI CCL13 CSRP1 CCL23 MAP2K2 CD81 CCL15 S100A2 CCL25 BST2 EIF2AK2 TKFC MASP1 PPIA SEMG2 CTSS RBP4
HTN1 CST4 DEFB124 S100Z TMSB10 KNG1 MMP9 SOD1 VDR MAPT LCN10 DUOX2 SERPIND1 PAEP AZU1 MAPK8 CCL8 FURIN PLAU GDF15 PGLYRP2 ZYX PTX3 AQP9 BACH2
DEFB131A LALBA RNASE3 IRF7 IL18 JUND BCL3 IL6 CCL20 ANXA6 OASL JAK1 F2RL1 TANK DEFB133 S100A11 CELA1 CCL1 CCL27 SRC CD14 ANOS1 MAVS TNFSF10 CCL2
TAFA4 TNF IFNAR2 MAPK1 CACYBP FABP2 PENK MIF DEFB115 NOX4 TRAF3 CCL16 DEFB125 CCL26 CTSG CLDN4 CCL3L1 ADIPOQ TLR7 IL13 COLEC10 NOD1 HMOX1 NLRX1 FCN2
PGLYRP1 IRF5 BPIFB1 GNAI1 MPO RNASE2 CXCL16 DEFA6 REG3G TAFA2 APOM SYTL1 TBK1 TAFA5 DMBT1 NOD2 DEFB118 TLR4 SPINK5 HRG CCR10 OBP2A S100A5 CXCL12 GNLY
LTBP1 CCR8 NOS2 LCN1 CXCL8 ISG20 CCR6 SKIC2 TNFSF4 DEFB107A ECD FGF2 RBP7 PDGFRB CD40 MAPK3 IDO1 PPBP LMBR1L DES ALB SFTPD ACTA1 HJV ACKR4
IL12B LCN8 TK2 LIMS1 PPARG ORM1 SLC40A1 PTK2 EED ZC3HAV1 FABP3 C8G PROC VIM FGR SPAG11A TRIM5 FASLG SFTPA1 CXCR4 TNFRSF10A SOCS1 FABP9 LCN9 PGC
SP1 CRABP2 PI3 TCHHL1 TAFA1 PMP2 DDX17 DEFB104B BPIFB4 SLPI RNASEL DEFB1 TRIM22 CHIT1 PDYN FGA APOBEC3H CXCL6 KLKB1 XCL1 MAPK14 CREB1 CXCL11 APOH APOBEC3F
STING1 CD86 BPIFA3

Study: PMID:20460173
Link: http://genesigdb.org/genesigdb/signaturedetail.jsp?signatureId=20460173-ImmPortAntimicrobials
